GO term: calcium export from the mitochondrion
Species: Gallus gallus
Database: Gene Ontology annotations
Description: A process in which a calcium ion (Ca2+) is transported out of the mitochondrial matrix, and into the cytosol.
Identifier: GO:0099093
Synonyms: calcium ion transmembrane export from mitochondrion; mitochondrial calcium release
Parent terms: is a mitochondrial calcium ion transmembrane transport; is a release of sequestered calcium ion into cytosol
Aspect: biological process
Evidence codes: IBA biological aspect of ancestor; IEA electronic annotation; ISS sequence or structural similarity

Genes annotated directly (4):
- A0A8V0X7R9: involved in, IBA; IEA
- GHITM (growth hormone inducible transmembrane protein): involved in, IBA; IEA
- LETM1 (leucine zipper and EF-hand containing transmembrane protein 1): involved in, IEA; ISS
- SLC8B1 (solute carrier family 8 member B1): involved in, ISS; IBA
